Organism: Homo sapiens
Source: Harmonizome
Sets of proteins targeted by drugs by data aggregation

EGLN3, EGLN2, EGLN1 (COMPOUND 6EE [PMID: 22364528])
EZH2 (CPI-1205)
IL22 (EFMARODOCOKIN ALFA)
GPR119 (COMPOUND 23 [PMID: 21444206])
MET (C-MET INHIBITOR MK2461)
GHSR (BIM 28163)
PTH1R ([TYR34]PTH-(1-34) (HUMAN))
LTF, IDE, PRL (BACITRACIN; A mixture of at least nine closely related homodetic cyclic peptides produced by Bacillus subtilis and B. licheniformis, which is particularly active against Gram-positive bacteria. (Chemical Entities of Biological Interest Ontology, CHEBI_28669))
FLT3 (MELK INHIBITOR OTS167)
CLPP (COMPOUND 16Z [PMID: 35609303])
TDP1, PLK1, VDR, NFE2L2, CYP3A4 (CHLORPYRIFOS; An organic thiophosphate that is O,O-diethyl hydrogen phosphorothioate in which the hydrogen of the hydroxy group has been replaced by a 3,5,6-trichloropyridin-2-yl group. (Chemical Entities of Biological Interest Ontology, CHEBI_34631))
NPSR1, HPGD, KCNH2, CYP2D6 (KETANSERIN TARTRATE)
HRH1 (AZATADINE MALEATE)
MLNR (MOTILIN)
MAPK14 (SD-0006)
CSF1R (ARRY-382)
DNTT, PRKAA1 (ADENOSINE DEAMINASE INHIBITOR)
CHRM4, CHRM2, CHRM1, CHRM5 (PROCYCLIDINE)
F2RL1 ([3H]2-FUROYL-LIGRL-NH2)
IDH1, FLT3 (AGI-5198)
CCR5, OPRM1 (MARAVIROC)
KCNQ2 (ICA-27243)
MAPK14 (AZD-7624)
P2RY1 (BMS COMPOUND 16 [PMID:23368907])
HRH1 (MECLIZINE HYDROCHLORIDE)
P2RY12 ([3H]PSB-0413)
KRAS (KRAS G12D INHIBITOR HRS-4642)
CYP2C9, CYP1A2, CYP2D6, CYP3A4 (GUAIFENESIN)
TACR1 (VESTIPITANT)
CHRM3 (IPRATROPIUM BROMIDE; The anhydrous form of the bromide salt of ipratropium. An anticholinergic drug, ipratropium bromide blocks the muscarinic cholinergic receptors in the smooth muscles of the bronchi in the lungs. This opens the bronchi, so providing relief in chronic obstructive pulmonary disease and acute asthma. (Chemical Entities of Biological Interest Ontology, CHEBI_46659))

Collection: DGIdb Drug Targets 2026
